Transcription factor: SCRT1 (scratch family transcriptional repressor 1)
Species: Homo sapiens
Database: ChEA3 tissue library, breast
Content: genes co-expressed with the factor in samples of this tissue

Co-expressed genes (300):
SLC22A11, WBP1LP11, OR2J3, OR10B1P, RP11-643N23.2, FKBP4P8, RP11-158C21.2, RP11-113D6.3, MYO1H, CTBP2P3, PITX3, TOMM22P3, PRSS3P5, RP11-347H15.6, SYF2P1, RP11-788A1.1, HTR1A, IGHV3-54, AC016696.1, RP11-12D5.3, TSEN15P3, IFNA5, KRTAP9-12P, REM2, RP11-457P14.6,
RPL12P45, RPL12P40, SLC6A18, OR7A10, KRTAP12-4, JPH3, RPL30P6, ZACNP1, RP6-29D12.2, RP1-144C9.2, AC006326.3, FTLP16, RP11-758I14.2, SOX21, SDHCP1, OR5F2P, H1-7, RP4-620E11.5, AC114783.1, RP5-1014O16.1, CNN2P1, SLC66A2P1, OR7E97P, NAP1L4P2, RP11-350E12.5,
IL27, CHCHD4P5, KCNV2, PPY, RP11-136I13.1, OR10H5, RPL23AP3, KRTAP10-12, CLIC4P3, OR13J1, RPL6P2, LETM1P2, CD300C, OR51A5P, KRT3, CFL1P8, GPHB5, RP11-139E19.2, MTND4P8, KRT18P14, TSEN2P1, GLRA4, PSMA3P1, TEX44, HMGN2P21,
OR6C75, ACTL7A, RP11-368M16.6, PRM2, FKBP4P7, KRT35, TRGV5P, GEMIN8P3, GSTM2P1, OR5M3, MYBPC3, ERVW-2, PHOX2A, TMEM59L, RP11-328P23.2, RP11-832N8.1, LCN8, RPL17P35, RPL23AP83, DEFT1P, FAM25BP, AC005255.6, RP11-320P11.1, GK2, RPL36AP33,
RP11-566K19.8, SLC29A4P1, RP4-673D20.3, TRBV29OR9-2, TRBV7-2, PRM3, RPL12P18, CYCSP44, ADGRB2, STOML1, CYCSP40, RP11-216M21.8, CDH16, TMEM38A, AL356806.3, ASIP, RABGEF1, LRRC3C, PAICSP2, RP11-629P16.1, SLC5A11, OR2AG2, RP11-767C4.1, RP11-535I24.2, RP11-388E23.3,
ZNRF4, RPN1, RP11-336N8.2, CNIH2, RP11-160N1.8, BSN, OR6L1P, RP11-374M1.10, RAB6B, ATP6V1E1P1, C20orf202, MAPKAPK5P1, OR7H1P, SOX3, SLC25A5P9, SPATA31F3, SUPT20HL1, OR7E154P, GS1-388B5.3, RPSAP65, NYNRIN, OR8D2, TRBV10-3, MBL3P, OR7E19P,
CTD-2021A8.2, DPF1, TNP2, KIF4B, TNFRSF8, C11orf87, CTD-2571E19.3, KIR2DS4, OR14K1, RP11-415K20.1, ESPNL, RP11-203F10.1, OR9Q2, PPP2R2B, SRRM4, RP11-340I6.5, MAGEE2, SCN2B, OR51V1, TRBV20OR9-2, CTD-2195M18.2, APOBR, RPL23AP72, SAGE3P, EGLN1P1,
RPS17P8, RPL12P43, NKX6-1, FTLP4, SLC6A2, CYP11B2, ZSCAN1, QRFP, SLX9P3, RP11-561N12.5, TARS2P1, OR8R1P, RP11-146D12.5, SLC25A47P1, PRPF40B, YPEL4, FGD2, AC012354.8, CD40, CTD-2026D23.1, MAFA, RP11-364M6.1, RP11-1166P10.6, DKKL1P1, CDV3P1,
GAST, SIGLEC20P, CCM2L, GPR148, CICP11, TRIM60P19, CDRT15, IGHV1-24, DNAH17, PHKG1P2, RP11-77O7.1, RP4-756H11.4, DBX1, RPL35AP35, ARF1P3, CHCT1, ALG1L12P, RP11-555K2.2, BHLHE23, RUNDC3B, USP17L5, RP4-593M8.1, SLC22A25, RP1-95L4.4, ABC12-47964100C23.1,
NPAS4, RP11-814E24.3, RPL23AP41, TMEM179, RP1-319M7.2, TEX26, PAICSP3, PROK1, HNRNPDLP4, ABCC6P2, VPS37D, FAM153CP, GPC5, DOCK11P1, RPL23AP12, RPS2P1, RP11-478C1.8, HGH1, LUZP2, TRBV11-3, CTD-2587H24.1, RP11-613E4.4, RP11-344N17.12, SIGLEC1, OR2Y1,
ASMT, NTN1, NTRK1, FAM166AP10, ATP5MC2P1, CCDC63, TPT1P8, RCC2P4, TEX13D, OR8A1, OTP, DGKG, PRDM10, SLC25A6P1, SUMO2P3, RP11-740N7.4, RP11-497H16.7, ERP29P1, RP11-568K15.2, RP11-219H23.2, GARIN5B, HMGB3P23, HRK, RP11-149F8.4, RP11-385J1.3,
PCMTD1P2, ABHD17AP9, RP11-639F1.3, ALX1, AC118758.1, OR51T1, SOX8, ANKRD23, KRTAP5-4, OR1S2, ISM2, OR7A15P, KASH5, GPR142, BRSK2, SDSL, OR1E1, HSPB9, RP11-86K22.1, WAS, RPL5P11, GHRHR, CIB4, OR4C11, RHBG
